Disease: Hypertyrosinemia
Species: Homo sapiens
Database: DisGeNET, all sources
UMLS: C1879362
Class: Disease or Syndrome

Score 0.1 to 0.3 (1):
PURA

Score below 0.1, mostly text-mined (12):
FAH TAT HPD NBN NME1 XK NLRP1 QPCT SACS PELI1 STK33 TTC36
